# PMC2724047__F5

Organism: Homo sapiens
Source: Harmonizome dataset PFOCR Pathway Figure Associations 2023
Set type: pathway

Major cell signaling pathways activated by bile acids in hepatocytes (Pathway Figure Optical Character Recognition, )

Genes (9):
AKT1 AKT2 BRAF CDC42 ERBB2 ERBB3 FGFR4 HRAS PDK1

Study: PMC2724047
Link: https://pfocr.wikipathways.org/figures/PMC2724047__F5.html
